Gene set: Superoxide-generating NADPH Oxidase Activator Activity (GO:0016176)
Species: Homo sapiens
Database: Enrichr library GO Molecular Function 2026
Set type: genes annotated to a Gene Ontology molecular function
Resource: http://www.geneontology.org/

Genes (9):
NOXA1, AGT, NCF2, SH3PXD2A, SH3PXD2B, NOXO1, NCF1, NCF4, PDGFB
